# Granulosa Cell Tumor

Organism: Homo sapiens
Source: Harmonizome dataset DisGeNET Gene-Disease Associations
Set type: disease
Association: gene-disease associations curated from genetic association studies
Measurement: genetic association by data aggregation from genome-wide association and other genetic association studies

Genes (84):
ABCB6, ADM, AHR, AKT1, AMH, APC2, AR, BCL2, BCL2L2, BMP2, BRD2, CASP8, CCND2, CD99, CDH13, CDKN2A, CMKLR1, CTNNB1, CYP17A1, CYP19A1, DAXX, DICER1, DKK3, DST, EGFR,
ERBB2, ESR1, ESR2, EZH2, FAS, FHL2, FOXL2, FOXO1, FOXO3, FSHR, FST, GATA4, GDF9, GNRHR, GPER1, HOXA7, HTRA3, IGFBP4, INHA, INTS13, KDR, KLK4, KMT2B, KMT2D, KRAS,
LEPR, LHCGR, MAPK3, MUC16, NOX4, PADI4, PAPPA, PDGFRA, PGR, PKM, PMS2, PPARG, PPP1R2C, PTEN, RARRES2, RUNX3, SMAD1, SMAD3, SMAD5, SMARCA4, SMARCB1, STAR, TERT, TGFA, TGFB1,
TGFBR1, TKTL1, TNFSF10, TP53, TSPY1, VEGFA, VIM, WNT4, XIAP

Link: https://www.disgenet.org/browser/0/1/0/C0018206
